Organism: Homo sapiens
Source: Enrichr library Azimuth 2023
Set type: marker genes of a cell type
Resource: https://azimuth.hubmapconsortium.org/

Genes (9):
- PALMD (palmdelphin)
- SAMD3 (sterile alpha motif domain containing 3)
- PVALB (parvalbumin)
- GPC5 (glypican 5)
- TMEM200A (transmembrane protein 200A)
- MYBPC1 (myosin binding protein C1)
- PDZRN4 (PDZ domain containing ring finger 4)
- ANKRD34B (ankyrin repeat domain 34B)
- GPR149 (G protein-coupled receptor 149)

Gene list: Motor Cortex-cluster-PVALB+ FAM150B+ Layer 5-6 GABAergic Neuron
